Organism: Mus musculus
Source: Mouse Genome Informatics, Mammalian Phenotype annotations of single-gene genotypes

Genes whose perturbation gives this phenotype (13):
- Hyal2 (hyaluronoglucosaminidase 2): Hyal2<tm1.1Bfla>/Hyal2<tm1.1Bfla> PMID:28081210
- Fuz (fuzzy planar cell polarity protein): Fuz<Gt(OSTGST001398)Lex>/Fuz<Gt(OSTGST001398)Lex> PMID:21935430
- Bey (bulgy-eye): Bey/Bey<+> PMID:9626498
- Zic3 (zinc finger protein of the cerebellum 3): Zic3<tm1Jwb>/Zic3<tm1Jwb> PMID:17127413; Zic3<tm1Jwb>/Y PMID:17127413
- Sox11 (SRY (sex determining region Y)-box 11): Sox11<tm1Weg>/Sox11<tm1Weg> PMID:15254231
- Ift140 (intraflagellar transport 140): Ift140<cauli>/Ift140<cauli> PMID:24009529
- Crkl (Crk like proto-oncogene, adaptor protein): Crkl<snoopy>/Crkl<snoopy> PMID:25565927
- Gata3 (GATA binding protein 3): Gata3<tm1Gsv>/Gata3<tm1Gsv> PMID:34383890
- Crebbp (CREB binding protein): Crebbp<Gt(U-San)112Imeg>/Crebbp<+> PMID:9949198
- Tcof1 (treacle ribosome biogenesis factor 1): Tcof1<tm1Mjd>/Tcof1<+> PMID:16938878
- Fgf18 (fibroblast growth factor 18): Fgf18<tm1Dor>/Fgf18<tm1Dor> PMID:11937493
- Col2a1 (collagen, type II, alpha 1): Col2a1<tm1.1Ksec>/Col2a1<tm1.1Ksec> PMID:20730911
- Memo1 (mediator of cell motility 1): Memo1<m1Will>/Memo1<m1Will> PMID:26746790

Phenotype: maxilla hypoplasia
decrease in the number of normal cells in normal arrangement in the maxilla, typically resulting in decreased size
Identifier: MP:0000457
Synonyms: hypoplasia of maxilla; hypoplasia of upper jaw; hypoplastic maxilla; hypoplastic upper jaw
Parent terms: is a small maxilla; is a facial bone hypoplasia
